Factor: LIG4 (DNA ligase 4)
Species: Homo sapiens
Database: ChIP-Atlas target genes
Method: ChIP-seq peaks within 1 kb of the transcription start site, averaged over public experiments; at most 1,000 genes are listed

Genes ranked by mean peak score (76):
TRIM33, EEF1A1, ASXL1, C1orf198, LIPE, REXO4, RBMXL1, KYAT3, ALAS1, NR3C1, PIP5KL1, MIB1, CYB561D1, TRIM37, MIS12, DERL2, GNE, RPS29, KDELR3, TSPYL2, SLC25A6, LMNB2, HUNK, PTPRM, RXRA,
UBE2G1, ARHGAP42, PLXNA2, LIN54, SRSF6, CUX1, FOXK1, LYRM2, UBE2G2, DDX42, CCDC47, CMSS1, USP22, SORBS3, PNO1, TMEM201, SLITRK5, MARCHF5, CPEB3, DBI, C2orf76, PPP1R15B, FAM151B, RNF8, OTUD5,
SLCO3A1, CAPZB, HTATSF1, ASPNAT, GSTA4, CCNB1, MAPK9, DOCK9, GINM1, LDLRAD3, RNF181, FDX1, LAMB1, PGM5, SNTA1, ARMC1, SLC10A3, CREBZF, NAAA, EXOSC5, BCKDHA, EXO5, TWIST1, PFKP, TP53BP2,
GUK1
